# CAL-29

Organism: Homo sapiens
Source: Harmonizome dataset COSMIC Cell Line Gene Mutation Profiles
Set type: cell line
Association: gene-cell line associations by mutation of gene in cell line
Measurement: gene mutation by data aggregation

cell line derived from urinary_tract (Cancer Cell Line Encyclopedia)

Genes (283):
ABCG1, ACACA, ACTN1, ADAMTS16, ADGRF3, ADGRG7, ADRA2A, AHRR, ALG9, ANAPC2, ANKS1B, ANO10, AP3B2, ARAP3, ARRDC3, ASNSD1, ASTE1, ASXL3, ATP12A, ATP13A5, ATP2C1, ATRX, AURKC, AVIL, BBIP1,
BCCIP, BCHE, BMP4, BNC1, BPIFB6, BSN, BTNL3, CACNA1C, CARMIL3, CCDC47, CD180, CEP104, CEP250, CFAP184, CFAP46, CFAP53, CFH, CGNL1, CHMP4A, CLCNKA, CNDP2, CNGA4, CNTN4, COL15A1, COL4A5,
COL7A1, CSMD1, CWF19L2, DAB1, DACT2, DCBLD1, DCP1A, DHX29, DIS3L2, DLGAP4, DNAH3, DNAH5, DNAJC2, DPP3, DRC7, DRD3, E2F7, EIF4G2, ELF3, ELMO2, ELMO3, ENTPD8, EPHB6, EPPK1, ERCC6,
F12, FAM90A20, FANCD2, FBXW11, FDPS, FDXACB1, FLT1, FLT4, FREM2, FRMPD4, GAREM2, GASK1A, GATA1, GCK, GCN1, GFM1, GMEB1, GP1BA, GPM6B, GPR137B, GPT, GRM5, GSC2, GTF3A, HEPACAM2,
HERC2, HMGB2, HNRNPU, HOXA10, HSD11B2, HSD17B3, HSF4, HSPG2, IDO1, IGSF10, IKZF3, INTS1, IRF8, KAT6B, KATNIP, KCND1, KDM5A, KDM6A, KIAA1671, KIF18B, KIR3DL2, KLC2, KLHL4, KLK4, KMT2C,
KRR1, KRT14, LAMA3, LGMN, LIMK2, LIPE, LMO7, LRBA, LRP1B, LYPD3, MAGT1, MCC, MCF2, MDH1, MED13, METTL15, MFN2, MFSD8, MOSPD1, MS4A12, MS4A4A, MTMR3, MUC1, MUC17, MUC4,
MUC6, MXRA5, MYH6, MYO1C, MYO7B, MYT1L, NCK2, NCOR2, NFATC3, NGFR, NMRK1, NMUR1, NOLC1, NPHS1, NR0B1, NRP1, NSD1, NTRK3, NUCLEOLIN, NUMA1, OGDH, OPRL1, OR10W1, OR4C6, OR4D9,
OR51E2, OR5T2, OSBP2, P2RY4, PAK4, PATJ, PCBP1, PCDHB13, PCDHGB1, PCNT, PCNX2, PDCD11, PDZD8, PFKP, PHACTR4, PHF7, PIK3CA, PLCB2, POM121, POTEA, PPP1CA, PRAMEF11, PRG4, PRKD2, PTPRM,
RABGAP1L, RAPGEF6, REEP2, REPS1, RERE, RFT1, RHPN2, RNF113A, RNFT2, ROS1, RPA3, RPRD2, RSPH14, RTL5, RXFP4, RYR2, SBNO1, SCN1A, SCN1B, SEMA3A, SEMA3G, SERPINA5, SHROOM3, SIPA1L3, SLC4A5,
SLC4A8, SLC67A2, SLCO1B3, SMG1, SMNDC1, SMPD1, SOS2, SP1, SPAG16, SPANXC, SPATA31F1, SPTAN1, SPTBN2, SRFBP1, SYS1, SYT4, SYT8, TAF1L, TBC1D8B, TBCE, TCEA2, TDRD1, TGFBRAP1, THOC2, THSD1,
TKT, TMC3, TMED7, TMEM98, TMPRSS15, TNN, TP53, TRH, TRIM65, TRMT13, TRMT44, TSR1, TTC21B, TTN, TYW1, UBR4, UGGT2, UNC5A, USP34, USP4, VCPKMT, VLDLR, VPS13C, VPS33B, VSTM2L,
WDR5, WLS, XPO5, ZNF345, ZNF419, ZNF543, ZNF681, ZSCAN1
